# Alagille syndrome

Organism: Danio rerio
Source: Alliance of Genome Resources disease annotations
Evidence codes: IEA electronic annotation

A liver disease that is characterized by an accumulation of bile in the liver resulting from a reducted number of liver small bile ducts.

Associated genes (3):
- jag1a (jagged canonical Notch ligand 1a): implicated via orthology, IEA based on JAG1 (Hsa), Jag1 (Mmu)
- jag1b (jagged canonical Notch ligand 1b): implicated via orthology, IEA based on JAG1 (Hsa), Jag1 (Mmu)
- notch2 (notch receptor 2): implicated via orthology, IEA based on NOTCH2 (Hsa)

Identifier: DOID:9245
Synonyms: AHD; Alagille's syndrome; Alagille-Watson syndrome; ALGS; arteriohepatic dysplasia; Arteriohepatic Dysplasia (AHD)
Parent terms: is a congenital heart disease; is a intrahepatic cholestasis; is a syndrome; is a Multiple Abnormalities
